Inh L1-5 VIP SMOC1, allen brain
Homo sapiens, Human Reference Atlas ASCT+B tables

Located in: Primary motor cortex
Organ: allen brain
References: Bakken, Trygve E et al. 2021. “Comparative Cellular Analysis of Motor Cortex in Human, Marmoset and Mouse.” Nature 598 (7879): 111–19. https://doi.org/10.1038/s41586-021-03465-8.; https://doi.org/10.1038/s41586-021-03465-8

Gene markers (3):
ANGPT1, SMOC1, VIP
